Organism: Rattus norvegicus
Source: Reactome, Enrichment Map gene sets
Note: members projected from human orthologs

Genes (8):
Fgf10 Fgf1 Tgfbr3 Fgf3 Fgfr1 Fgf22 Fgf2 Gipc1

Pathway: FGFR1b ligand binding and activation
Identifier: 10184865
